developmental and epileptic encephalopathy 122
Rattus norvegicus, Rat Genome Database disease ontology annotations

A developmental and epileptic encephalopathy that is characterized by infantile hypotonia, severe neurodevelopmental delay, intractable seizures, and distinct dysmorphic features and that has material basis in homozygous mutation in the MDGA2 gene on chromosome 14q21.

Identifier: DOID:0051091
Synonyms: DEE122
Parent terms: is a autosomal recessive disease; is a developmental and epileptic encephalopathy
Evidence codes: ISO sequence orthology

Genes annotated directly (1):
- Mdga2 (MAM domain containing glycosylphosphatidylinositol anchor 2): ISO from ClinVar; ISO from OMIM
